Organism: Homo sapiens
Source: Harmonizome dataset GDSC Cell Line Gene Expression Profiles
Set type: cell line
Association: gene-cell line associations by differential expression of gene across cell lines
Measurement: gene expression by microarray

High expression (151):
ABHD5, NCK1, GJB5, KEAP1, APOL6, RAB3GAP1, TCHH, RNF7, NR1D2, NECTIN1, TUT7, SLC31A2, ERC2, CLP1, HSPBAP1, CLN5, BCL2L2, ZNF44, N4BP1, KLHL21, SOX15, RDH14, JOSD1, ATR, CCDC51,
DHX29, PIGV, APOBEC3A, FKTN, TBC1D9B, UBQLN2, RBM4B, BAG5, RRS1, SLC61A1, RHCG, SLTM, RWDD3, ISCA1, BAG3, PTDSS1, CCN6, DUSP14, KMT5B, MRPL34, SIAH1, NDUFAF1, ULBP2, GJB3, TACC2,
HSPB3, SPRR2B, RNF6, CTNND1, DNASE2, IL36G, XDH, RPP38, NAA35, TAF1B, SULT1E1, IFIT2, COX10, TRIM26, YTHDC1, TNFRSF9, IFNGR1, HACD2, MAML1, PLEKHF2, CLCA2, LOC257152, TGM1, FGFBP1, CLCA4,
VNN1, FZD6, LIMK2, TBC1D2, INPP1, DOLK, SGMS1, DNAJB12, MAD2L1BP, ZBTB24, GPBP1L1, CEP63, EMC6, TRIM29, H2AC6, LGALS7, DSG3, ATP2C1, KLK13, MAFF, TEX14, AHNAK, RAB9A, SPRR1A, SCEL,
KRT14, ARC, KRT16, HECA, HRK, STK3, CCL20, NFKBIA, DHX32, KRT5, SLC6A9, RBM26, FEM1C, CALB1, CCT6B, DAAM1, ZNF112, DUSP11, ZNF20, SPTLC1, ARL14, TM9SF4, ZZZ3, ABCA12, S100A7,
LUZP1, BAIAP2L2, CCN3, TLR3, H2BC5, TRAF3IP2, PDP1, ZBTB43, TREX1, ATF4, CDKN1C, SURF2, DNAJB1, SP2, SRGAP3, KRT33B, DDX28, SOWAHC, PHLDA2, LARP6, TGM4, PTAFR, ACP5, CLDN16, QTMAN,
ZNF148

Low expression (398):
CCHCR1, MAPK3, ITGA2B, BTBD2, DYM, PMEL, LSM4, IGLC1, IFNA14, ZNF672, TAFAZZIN, ENO3, NSD2, SLC35F5, SPAG4, MSH5, RAB11FIP3, ADH7, ADAM2, CDADC1, FUS, ZHX3, PPP4C, CORO7, XPO6,
SPATA6, IGF2-AS, PSRC1, TUBA1B, PRKN, IFNA2, IMPDH2, APOF, TOP2B, RNPS1, GPR68, IDH2, PADI2, NCAPG2, TM7SF2, LIPC, FADS2, WDHD1, APTX, OR52A1, CBLIF, PCCB, HILPDA, TTTY1, SNRPA,
PPP2R3B, VKORC1, OR1G1, ADAMTS20, CACNA1G, LUC7L2, LSM7, DOK1, MICAL1, ADD2, SNAPC3, VCP, BCCIP, LMNB2, DCHS1, HPCAL4, PKN1, VARS1, LUC7L, GDF10, TNPO3, CDK5, PIH1D1, HSP90AA1, CHCHD3,
MTMR7, EPO, TUBA1C, SLC13A1, NUP205, ARL2, FKBP5, MACROD1, ZNF668, HGFAC, COPE, BFAR, SAMHD1, MYO3A, POLA1, TBX10, CILP, RRM1, HCFC1R1, MC2R, ZNF324B, AZU1, PRORP, ZNF280B, ASF1B,
KIF15, STOML2, SPC25, PKMYT1, TAS2R4, KSR1, PIGO, FKBP8, RRM2, CLPS, RFXANK, PCDH11Y, PCYT1B, TRPM8, MEFV, TBX5, CCDC106, HBE1, TYMS, USH1C, TTLL1, TAS2R3, TACC3, TRIM24, FABP2,
SEMA5A, ACAA2, MAP2K2, CRAT, TMPRSS2, ALDOA, MATN3, TRDN, SLC4A2, TTN, ZNF76, OAZ1, POLR1E, PTOV1, DCTN2, EPS15P1, PLEKHJ1, NCAPG, COL19A1, PF4V1, MYBL2, SLC5A5, DNA2, TIMELESS, TMEM161A,
ARHGAP19, DMC1, SYCP2, AKR7A3, FANCA, PRB4, POLR2E, MEGF8, WNK1, EYA3, FANCG, CHRM4, AZGP1, GSTZ1, PDGFRL, ABCF2, BRIP1, FAM30A, MTCH2, FGF17, CAMTA1, IL36A, CDK2, COLEC10, NOTCH4,
GPD1, TMSB4Y, NDUFA13, NPTX1, FUT9, PDE12, CUBN, KCNJ8, NPY, LOC400655, NT5DC2, NEUROD1, FASTK, HMMR, CYSLTR1, EEF1G, TEX13A, CAPN9, CCNF, REM1, LAS1L, LAG3, SLAMF1, ACSBG2, IL12RB1,
MS4A5, AGPAT1, PRIM1, TUBB1, CETP, TACR1, CENPQ, ZC4H2, HTR1D, SLC26A10P, SGTA, KDELR1, CES1, RMND5B, RGS6, SMPX, LUZP2, CDC7, GFRA2, UCN, IL10RA, GJA4, NPVF, ANKRD7, PREB,
SYMPK, PCOLCE, GGA2, TUFM, CRYGC, ACTN3, ADAMTS6, MXRA8, E2F1, HMG20B, TLX3, TEF, NIPSNAP1, NAGA, MYF5, PKNOX2, SPHK2, PAXIP1, FAM3A, ERH, PSG4, ZMYM3, ACAT1, PRAMEF10, CENPN,
E2F2, KIR2DS5, LTK, ZNF692, CDK5R1, BCKDK, PRR14, ARHGAP11A, NPR2, ZNF710, CGGBP1, CD1B, MYT1L, TRIM28, SCIN, NOS1, WNT11, NAV1, GJA3, AMOT, RPA4, DNAJA1, COMMD4, CCP110, LIME1,
GLRA2, TLN1, HEYL, DPEP2, THOC6, KNL1, BAGE, CTSE, SIX3, HPR, SSBP1, ACY1, ELOB, SNHG3, ROPN1B, MBD3, EZH2, PDZRN4, WDR62, CHIA, CD3D, METTL9, GSPT2, FAM135A, MYF6,
RPS15, SAFB, PRR4, LMAN1, CGA, CLTA, ICOS, CD72, UBA52, CCDC22, ADGRG2, ATP1B4, TIA1, ELAVL4, ALX3, CADM4, VDAC3, PMPCB, HDAC4, GIMAP6, LSAMP, IVNS1ABP, TUBB, PPFIA4, GP2,
RRH, OTC, MOSPD3, IFNA17, SEMG1, UBE3A, HBB, LCP2, ATP1B2, PIPOX, DUSP26, COLQ, PCDHA9, CELSR3, CDS2, RPA3, PBK, ZNF385D, EPB42, STIP1, CPNE7, SMS, TBC1D10B, RINT1, ANKS1B,
KIAA0087, CRISP2, PPP1R3A, PLOD3, CAMK2A, PGLS, APOL5, GRAP2, PCDH17, IFT140, GPR135, KAT8, ANGPT4, ZWILCH, CEP295, UNC93A, PIK3CG, RAB33A, PCDHB12, TADA2A, CAMK2D, MED28, ZNF8, KIR3DL1, BUB1B,
SPPL2B, HABP2, FLRT1, PBX3, HCFC1, ZSCAN2, CR1, DOK3, CD177, CLEC16A, PLEKHO1, SENP7, UPK1B, LIPF, ANGPTL2, HSPA8, CHL1, ONECUT2, CENPA, XRCC3, LETM1, TCL6, DARS1

Gene set: DJM-1
A immortal human zone of skin-derived cell line cell that has the characteristics: Malignant trichilemmal cyst cells. Strongly laminin positive on cell surface. Serum-free culturable. (Cell Line Ontology, CLO_0050680)
